# regulation of gastrulation

Organism: Homo sapiens
Source: Gene Ontology annotations
Aspect: biological process
Evidence codes: IEA electronic annotation; ISS sequence or structural similarity

Any process that modulates the rate or extent of gastrulation. Gastrulation is the complex and coordinated series of cellular movements that occurs at the end of cleavage during embryonic development of most animals.

Genes annotated directly (2):
- POGLUT1 (protein O-glucosyltransferase 1): involved in, ISS; IEA
- CRB2 (crumbs cell polarity complex component 2): involved in, ISS; IEA

Further genes annotated to more specific terms (7):
- FOXA2 (forkhead box A2)
- LHX1 (LIM homeobox 1)
- OSR1 (odd-skipped related transcription factor 1)
- OTX2 (orthodenticle homeobox 2)
- RACK1 (receptor for activated C kinase 1)
- SCX (scleraxis bHLH transcription factor)
- TENM4 (teneurin transmembrane protein 4)

Identifier: GO:0010470
Parent terms: is a regulation of anatomical structure morphogenesis; is a regulation of embryonic development
Regulates: regulates gastrulation
Child terms with annotated genes: positive regulation of gastrulation (7)
